Progressive cataract
Homo sapiens, Human Phenotype Ontology gene annotations

A kind of cataract that progresses with age.

Identifier: HP:0007834
Synonyms: Cataract, progressive
Parent terms: is a Cataract

Genes with this phenotype in their diseases (2):
- BFSP2 (beaded filament structural protein 2): cataract 12 multiple types (OMIM:611597)
- CRYAA (crystallin alpha A): cataract 9 multiple types (OMIM:604219, occasional)
